GO term: endothelial cell activation
Species: Rattus norvegicus
Database: Gene Ontology annotations
Description: The change in morphology and behavior of an endothelial cell resulting from exposure to a cytokine, chemokine, cellular ligand, or soluble factor.
Identifier: GO:0042118
Parent terms: is a cell activation
Aspect: biological process
Evidence codes: IEA electronic annotation; IEP expression pattern; ISO sequence orthology; ISS sequence or structural similarity

Genes annotated directly (5):
- Ppia (peptidylprolyl isomerase A): involved in, ISS; ISO
- Tgfbr1 (transforming growth factor, beta receptor 1): involved in, ISS
- Ppial4d (peptidylprolyl isomerase A (cyclophilin A)-like 4D): involved in, ISS; ISO
- Tcf4 (transcription factor 4): acts upstream of or within, ISO
- Apold1 (apolipoprotein L domain containing 1): involved in, IEP PMID:15102925

Genes annotated directly: involved in, IEA; ISO (6):
Bmper Cxcl10 Foxp1 Hoxa9 Prmt5 Smad4
